MEF2A (myocyte enhancer factor 2A)
Homo sapiens, ChEA3 tissue library, urinary

Content: genes co-expressed with the factor in samples of this tissue

Co-expressed genes (300):
ZEB2, ZMYND11, ARRDC3, VEZF1, FCHSD2, SOS2, MBNL2, FNDC3A, SH3BGRL, RNF38, PICALM, KDM7A, IKZF5, CPEB4, WNK1, LRCH1, EBF1, TAB2, SECISBP2L, NCOA1, JMJD1C, PPM1A, SEMA6D, SIK3, PIAS1,
AFF4, CLK4, RAPGEF5, MXI1, ITPR1, KMT2E, VPS36, PABIR1, FBXL3, PDE3A, KIDINS220, TIMP3, BMPR2, CH25H, BCL2, EMSY, WAC, BICRAL, SOSTDC1, EPC2, CREBRF, CMAHP, CNOT4, PIK3C2A, RNF111,
HBP1, KAT6A, PPP3CB, NR3C2, GVINP1, PNRC1, ANKRD17, PCM1, QKI, PJA2, RALGAPA1, SERINC1, KCTD12, EDNRB, SMARCA2, GNAQ, HIPK1, ARHGAP5, SPARCL1, TJP1, KLF12, MEF2C, MTRNR2L6, APBB2, LRP6,
SETBP1, SEC24B, AP1G1, NFIA, TMX4, ERBIN, MLLT10, RGL1, LATS1, GAB1, UTRN, PAFAH1B1, GPCPD1, HCFC2, ATF2, LRRK2, SGMS1, TMEM131, TNRC6A, IGIP, TMOD2, STX7, PIK3CA, SPAG9, RORA,
NDFIP1, CYCSP38, MTMR10, CPEB3, JMY, CLINT1, TNS1, ZEB1, BRD10, PXK, KLF9, LHFPL6, ARID4A, PPP1R12A, ECM2, UBR1, TXLNB, TBC1D15, CAPN6, MBNL1, EZH1, PCDH17, FBXO3, TRIM23, ARB2A,
TAPT1, SETD2, RBM39, JAK2, TNRC6C, SHROOM4, APC, ARL15, RP11-203L2.3, VDAC2P2, DPP8, PELI2, SOX5, VPS54, ZNF106, TEK, GARRE1, TLK1, FLRT2, MAGOH2P, MTRNR2L10, HIPK2, DOCK10, CDC27P2, KAT2B,
PROX1, NIPBL, CCNI, PLXDC2, SGIP1, CCSER2, CASR, HNRNPMP1, PIP5K1P1, MYO9A, COL4A4, PRKD1, SMAD4, PLEKHH2, ZNF25, ZDHHC17, ADD3, TRIP11, TSC22D1, CERT1, FBXO11, DMXL1, MAN1A1, CD40LG, SHOC2,
CADPS2, KIAA0232, NHSL2, SLC25A27, TSHZ1, PDE8A, RCOR3, FEM1C, ZFP3, MKLN1, RP3-509L4.3, MAML2, PCDHGA2, ANGPT1, RSBN1, CALM2P2, TRIP12, OSBPL9, SMG7, ELF1, ZSWIM6, ARHGAP21, ARHGEF3, ACADL, RASSF9,
BTK, AC069368.3, WASL, PCF11, STAG1, FZD4, RAPGEF4, CREBBP, RABGAP1, ATG2B, PRKAR1A, NFIB, RFX3, AHCYL2, TRPM7, ENPP2, FRMD4B, TFAP2B, CCDC186, CLASP1, PKD2, LGR4, PURA, HDC, ARID5B,
PHF3, RUNX1T1, VEGFD, ZC3H12C, ADRA2A, PCDHB4, CDK19, GLIS3, FHL5, SPATA13, PUM2, USP12, RPS17P13, KANSL1L, RBL2, RP11-299H22.3, PDS5B, PTPRD, ABLIM1, DDX3Y, ITGA1, NXPE4, CDC42BPA, RP11-72K17.1, MICU3,
DDR2, DOCK2, CBLB, UBR3, FAM117B, CTSO, THRA, ARHGEF6, GUCY1A1, TRAK2, KIF16B, RGS7BP, PIK3R1, CLCN5, PDE1A, PTCH1, RP11-589M4.4, PKP4, KRIT1, RUFY3, SPRY1, CUX1, CHD2, RAP1AP, ITPR2,
SACM1L, RP11-57K17.1, KARS1P2, TRAF6, RP3-437C15.1, RP11-328C8.2, PRKXP1, TRIM2, CYFIP2, FAM81A, NEBL, SNX13, TRARG1, PIK3CG, SNRK, KLHL32, SEC31A, MSL2, NCOA7, SRSF5, GPRIN3, ARNT, CDC37L1, RAB14, ATP8A1
